ganciclovir
Homo sapiens, DSigDB

Evidence: PubChem bioassay activity

Targets (1):
- TDP1 (tyrosyl-DNA phosphodiesterase 1): Potency 1.0137 uM; Potency 1.2995 uM; Potency 1.6067 uM; Potency 2.5929 uM
